Gene set: Regulation of cytoskeletal remodeling and cell spreading by IPP complex components
Species: Homo sapiens
Database: Harmonizome dataset Reactome Pathways
Link: http://www.reactome.org/PathwayBrowser/#/R-HSA-446388
Set type: pathway
Association: protein-pathway associations from curated pathways
Measurement: association by literature curation

Genes (8):
- ACTN1 (actinin alpha 1)
- ARHGEF6 (Rac/Cdc42 guanine nucleotide exchange factor 6)
- LIMS1 (LIM zinc finger domain containing 1)
- PARVA (parvin alpha)
- PARVB (parvin beta)
- PXN (paxillin)
- RSU1 (Ras suppressor protein 1)
- TESK1 (testis associated actin remodelling kinase 1)
